Organism: Dictyostelium discoideum
Source: Gene Ontology annotations
Aspect: biological process
Evidence codes: IGI genetic interaction

Genes annotated directly (2):
- H3b (histone H3): involved in, IGI with H3c (part of gene expression) PMID:22600736
- H3c (histone H3): involved in, IGI with H3b (part of gene expression) PMID:22600736

Further genes annotated to more specific terms (3):
DDB_G0294609, ercc1, DDB_G0268826

GO term: cellular response to UV
Any process that results in a change in state or activity of a cell (in terms of movement, secretion, enzyme production, gene expression, etc.) as a result of an ultraviolet radiation (UV light) stimulus. Ultraviolet radiation is electromagnetic radiation with a wavelength in the range of 10 to 380 nanometers.
Identifier: GO:0034644
Synonyms: cellular response to ultraviolet light stimulus; cellular response to ultraviolet radiation stimulus; cellular response to UV light stimulus; cellular response to UV radiation stimulus
Parent terms: is a response to UV; is a cellular response to light stimulus
Child terms with annotated genes: UV-damage excision repair (2); cellular response to UV-B (1)
